acheiropody
Rattus norvegicus, Alliance of Genome Resources disease annotations

An osteochondrodysplasia characterized by a lack of formation of the distal extremities has material basis in mutation in the LMBR1 gene.

Identifier: DOID:0050603
Synonyms: acheiropodia; ACHP; Brazilian type acheiropody; Horn-Kolb syndrome
Parent terms: is a autosomal recessive disease; is a osteochondrodysplasia; is a Congenital Foot Deformities; is a Congenital Hand Deformities
Evidence codes: IEA electronic annotation

Associated genes (1):
- Lmbr1 (limb development membrane protein 1): implicated via orthology, IEA based on LMBR1 (Hsa), Lmbr1 (Mmu)
